Organism: Homo sapiens
Source: DisGeNET, all sources
Class: Disease or Syndrome

Score 0.3 or more (16):
- HLA-DRB1 (major histocompatibility complex, class II, DR beta 1)
- HLA-DQB1 (major histocompatibility complex, class II, DQ beta 1)
- IL1B (interleukin 1 beta)
- ALOX5 (arachidonate 5-lipoxygenase)
- IL18 (interleukin 18)
- TNF (tumor necrosis factor)
- ALB (albumin)
- FCER1A (Fc epsilon receptor Ia)
- HLA-DPB1 (major histocompatibility complex, class II, DP beta 1)
- GSTM1 (glutathione S-transferase mu 1)
- HNMT (histamine N-methyltransferase)
- ICAM1 (intercellular adhesion molecule 1)
- MPO (myeloperoxidase)
- SELE (selectin E)
- TGFB1 (transforming growth factor beta 1)
- VCAM1 (vascular cell adhesion molecule 1)

Score 0.1 to 0.3 (40):
NLRP3, FOXP3, ALDH3A2, FAS, FASLG, CASP10, CBS, COL1A1, COL5A1, COL5A2, ERCC2, ERCC3, ERCC4, ERCC5, F12, GJB2, GRK6, KIT, MVK, MYD88, PLCG2, PRKCD, SDHB, SDHC, SLC20A2,
ELOVL4, WAS, WIPF1, RASGRP1, SF3B4, GJB6, SPINK5, ABI3BP, ADGRE2, MBTPS2, PIGT, NLRC4, NLRP12, IFT43, ANTXR2

Score below 0.1, mostly text-mined (112):
SERPING1, CRP, ACE, IL1A, ADRB2, CAT, CD9, CD63, CD68, GZMB, IGHE, IL6, ITIH4, KNG1, GNE, SOD1, TMED2, TPPP, CHP1, NRSN1, H3P19, ADD2, AGRP, AGXT, ARSA,
CFB, BST2, CAPS, CASP6, CD28, CD38, CCR5, COL17A1, CP, CRHR1, CTLA4, CTSD, DGKG, E2F1, F3, FCGR3A, FCGR3B, FLG, GPX1, HDC, HLA-B, HMOX1, HP, IFNG, IL2RA,
IL6ST, CXCL8, IL10, IL13, IRF1, ISG20, LTC4S, MAP2, MEFV, NGF, TNFRSF11B, OPRD1, OPRM1, PAK1, PCNA, PDCD1, SERPINA1, PIK3CA, PIK3CB, PIK3CD, PIK3CG, PLA2G4A, PLCG1, PTGER1, PTGS2,
RDX, CCL8, SELP, SOD2, SST, STAT1, SYK, SYN2, TGFBR3, TPO, MAPKAPK3, ARTN, INA, CREB5, ISG15, IL18BP, LRPPRC, METAP2, IL24, LY96, PTPN22, HPGDS, ICOS, MARCHF1, ATOD1,
SMOC1, TRPM8, IL33, RBM45, SLCO6A1, HT, GSTK1, IL31, SERPINA13P, MIR146A, CCR2, C20orf181

Disease: Urticaria
UMLS: C0042109
